GO term: regulation of sensory perception of pain
Species: Mus musculus
Database: Gene Ontology annotations
Description: Any process that modulates the frequency, rate or extent of the sensory perception of pain, the series of events required for an organism to receive a painful stimulus, convert it to a molecular signal, and recognize and characterize the signal.
Identifier: GO:0051930
Parent terms: is a regulation of sensory perception
Regulates: regulates sensory perception of pain
Child terms with annotated genes: negative regulation of sensory perception of pain (3); positive regulation of sensory perception of pain (7)
Aspect: biological process
Evidence codes: IBA biological aspect of ancestor; IDA direct assay; IEA electronic annotation; IMP mutant phenotype; ISO sequence orthology; ISS sequence or structural similarity; NAS non-traceable author statement

Genes annotated directly (14):
- Acp3 (acid phosphatase 3): involved in, IMP (part of detection of temperature stimulus involved in sensory perception of pain; part of chronic inflammatory response; part of detection of mechanical stimulus involved in sensory perception of touch; part of chronic inflammatory response) PMID:18940592; IBA; IEA; ISO
- Adora1 (adenosine A1 receptor): involved in, IMP PMID:18940592; IMP (part of detection of temperature stimulus involved in sensory perception of pain) PMID:22389722
- Ccl3 (C-C motif chemokine ligand 3): involved in, ISS
- Fabp5 (fatty acid binding protein 5, epidermal): involved in, IMP PMID:29440395
- Gpr171 (G protein-coupled receptor 171): involved in, IMP PMID:31308196
- Grin2d (glutamate receptor, ionotropic, NMDA2D (epsilon 4)): acts upstream of or within, IMP PMID:10771345
- Grm1 (glutamate receptor, metabotropic 1): involved in, IDA PMID:11356865
- Grm3 (glutamate receptor, metabotropic 3): involved in, NAS PMID:11099825
- Il10 (interleukin 10): involved in, ISO; IEA
- Mgll (monoglyceride lipase): involved in, IMP PMID:17700715; IMP PMID:20729846
- Spx (spexin hormone): involved in, ISS; ISO
- Tafa4 (TAFA chemokine like family member 4): acts upstream of or within, IMP (regulates sensory perception of pain) PMID:24139797
- Tmem100 (transmembrane protein 100): involved in, IMP PMID:25640077; IBA
- Zfhx2 (zinc finger homeobox 2): involved in, IMP PMID:29253101; IEA; ISO

Genes annotated directly: involved in, IBA (4):
- Pirt (phosphoinositide-interacting regulator of transient receptor potential channels)
- Smr2 (submaxillary gland androgen regulated protein 2)
- Smr2l (submaxillary gland androgen regulated protein 2 like)
- Smr3a (submaxillary gland androgen regulated protein 3A)

Genes annotated directly: involved in, ISO (4):
- Il10ra (interleukin 10 receptor, alpha)
- Nmur2 (neuromedin U receptor 2)
- Tac1 (tachykinin 1)
- Tac4 (tachykinin 4)

Further genes annotated to more specific terms (7):
Grm5, Nmu, Ccn3, Trpv1, C3, Mrgprx1, Atpsckmt
